galactoside binding (GO:0016936)
Mus musculus, miEAA, GO Annotations indirect mature

microRNAs (30):
mmu-miR-665-3p, mmu-miR-688, mmu-miR-3470a, mmu-miR-340-5p, mmu-miR-453, mmu-miR-878-3p, mmu-miR-434-3p, mmu-miR-15a-5p, mmu-miR-1896, mmu-miR-3057-5p, mmu-miR-546, mmu-miR-193a-3p, mmu-miR-7a-5p, mmu-miR-3064-5p, mmu-let-7b-5p, mmu-miR-5103, mmu-miR-129-2-3p, mmu-miR-764-3p, mmu-miR-706, mmu-miR-669n, mmu-miR-871-5p, mmu-miR-193b-3p, mmu-miR-3066-5p, mmu-miR-26a-5p, mmu-miR-1843a-5p,
mmu-miR-592-5p, mmu-miR-3085-3p, mmu-miR-7b-5p, mmu-miR-1843b-5p, mmu-miR-129-1-3p
